Set: sk2
Species: Homo sapiens
Database: Harmonizome dataset GeneRIF Biological Term Annotations
Set type: biological term
Association: gene-biological term associations from literature-supported statements describing functions of genes
Measurement: association by literature curation

Genes (9):
- ACTN2 (actinin alpha 2)
- CALM1 (calmodulin 1)
- EEF1A1 (eukaryotic translation elongation factor 1 alpha 1)
- KCNN1 (potassium calcium-activated channel subfamily N member 1)
- KCNN2 (potassium calcium-activated channel subfamily N member 2)
- KCNN3 (potassium calcium-activated channel subfamily N member 3)
- MYC (MYC proto-oncogene, bHLH transcription factor)
- SPHK1 (sphingosine kinase 1)
- SPHK2 (sphingosine kinase 2)
